Disease: cold-induced sweating syndrome 2
Species: Homo sapiens
Database: Alliance of Genome Resources disease annotations
Description: A cold-induced sweating syndrome that has material basis in compound heterozygous mutation in the CLCF1 gene on chromosome 11q13.
Identifier: DOID:0080330
Synonyms: CISS2; Crisponi/cold-induced sweating syndrome 2
Parent terms: is a cold-induced sweating syndrome
Evidence codes: IAGP association of genotype and phenotype

Associated genes (1):
- CLCF1 (cardiotrophin like cytokine factor 1): implicated, IAGP
